Gene set: 19269367-TableS2
Species: Homo sapiens
Database: Enrichr library GeneSigDB
Study: PMID:19269367
Set type: gene signatures transcribed from tables of published papers
Resource: https://pubmed.ncbi.nlm.nih.gov/22110038/

Genes (27):
ADORA1, ADRA2A, AI428936, AQP4, ASCL2, BC057022, CDC42EP1, CDK6, CES3, CFI, CRLF1, ELL3, EPHB3, KIF12, LGR5, MIA1, NR2E3, OLFM4, PSRC1, PTPRO, SLC12A2, SLC14A1, SLCO3A1, SOAT1, SOX9,
TNFRSF19, ZBTB12
